# LINC01581

Organism: Homo sapiens
Source: Enrichr library lncHUB lncRNA Co-Expression
Set type: genes whose expression correlates most with the named gene across public RNA-seq samples
Resource: https://amp.pharm.mssm.edu/lnchub/

Genes (100):
ABL1 ACTG2 ASB2 BAG2 BARX1 BNC2 C8orf88 CACNA1C CACNA1H CALD1 CFL2 CHRM2 CLMP CNN1 CPED1 CTNNA3 DACT3 DCHS1 DDR2 DES DIXDC1 DMD EMILIN1 EML1 FBXL22
FERMT2 FILIP1 FILIP1L FLNA FLNC FOXF1 FOXF2 FOXP2 GJC1 GREM1 GTF2A1L HSPB6 HSPB7 ILK IRAG1 JPH2 KANK2 KCNMA1 KCNMB1 LAMA4 LIX1L LMOD1 LPP MAP3K20 METTL24
MLNR MRGPRF MSRB3 MYH11 MYOCD NDE1 NEGR1 NEXN NID1 NKX3-2 P2RY14 PALLD PARVA PCDH7 PDLIM3 PDLIM7 PDZRN3 PDZRN4 PGM5 PIP5K1C PLN POPDC1 POTEE PPP1R12A PPP1R12B
PPP1R12C PRICKLE2 PTCH2 PTGES3L RAB23 RBPMS2 RHOJ RNF150 ROR1 SACK1D SLC2A4 SLMAP SMTN SMYD1 SORBS1 SRF STON1 STON1-GTF2A1L SVIL SYNM SYNPO2 TACR2 TGFB1I1 TSPAN2 VCL
